spindle attachment to meiosis I kinetochore
Arabidopsis thaliana, Gene Ontology annotations

The cellular process in which spindle microtubules become physically associated with the proteins making up the kinetochore complex in meiosis I. During meiosis I sister kinetochores are lying next to each other facing the same spindle pole and monopolar attachment of the chromatid to the spindle occurs.

Identifier: GO:0051455
Synonyms: attachment of spindle microtubules to kinetochore involved in homologous chromosome segregation; attachment of spindle microtubules to kinetochore involved in meiosis I
Parent terms: is a attachment of meiotic spindle microtubules to kinetochore; part of meiotic metaphase I homologous chromosome alignment
Aspect: biological process
Evidence codes: IMP mutant phenotype

Genes annotated directly (2):
- SCC3 (sister-chromatid cohesion protein 3): acts upstream of or within, IMP PMID:16176934
- SYN1 (Rad21/Rec8-like family protein): acts upstream of or within, IMP PMID:16176934
